# sulfurtransferase activity

Organism: Candida albicans SC5314
Source: Gene Ontology annotations
Aspect: molecular function
Evidence codes: IBA biological aspect of ancestor; IEA electronic annotation

Catalysis of the transfer of sulfur atoms from one compound (donor) to another (acceptor).

Genes annotated directly (3):
- CAALFM_C114330WA (tRNA-5-taurinomethyluridine 2-sulfurtransferase): enables, IEA
- NCS2 (Ncs2p): enables, IBA
- CAALFM_C209960WA (thiosulfate sulfurtransferase): enables, IEA

Further genes annotated to more specific terms (5):
- SPL1 (Spl1p)
- CAALFM_CR07020WA (thiosulfate sulfurtransferase)
- LAB5 (putative lipoate synthase)
- UBA4 (Uba4p)
- BIO2 (biotin synthase)

Identifier: GO:0016783
Synonyms: sulphurtransferase activity
Parent terms: is a transferase activity, transferring sulphur-containing groups
Child terms with annotated genes: biotin synthase activity (1); thiosulfate-cyanide sulfurtransferase activity (2); 3-mercaptopyruvate sulfurtransferase activity (1); lipoate synthase activity (1); cysteine desulfurase activity (1); tRNA-uridine 2-sulfurtransferase activity (1)
